tRNA wobble guanine modification
Schizosaccharomyces pombe, Gene Ontology annotations

The process in which a guanine at position 34 of a tRNA is post-transcriptionally modified. The wobble nucleoside of the tRNA sequence  (position 34) corresponds to the first position of the anticodon.

Identifier: GO:0002099
Parent terms: is a tRNA wobble base modification
Aspect: biological process
Evidence codes: EXP inferred from experiment; IEA electronic annotation; IMP mutant phenotype

Genes annotated directly (3):
- qng1 (protein qng1): involved in, IMP PMID:24911101
- qtr1 (queuine tRNA-ribosyltransferase): involved in, IMP PMID:24911101; IEA
- qtr2 (queuine tRNA-ribosyltransferase accessory subunit Qtrtd1/Qtr2): involved in, EXP PMID:26424849; IEA
